Effector memory T cell, Undefined
Mus musculus, CellMarker 2.0

Cell Ontology: CL:0000813
Tissue: Undefined
Condition: normal

Marker genes (6):
- Cd44 (CD44 antigen): company (PMID )
- CD57: company (PMID )
- Eomes (eomesodermin): company (PMID )
- Klrg1 (killer cell lectin-like receptor subfamily G, member 1): company (PMID )
- Prdm1 (PR domain containing 1, with ZNF domain): company (PMID )
- T-bet: company (PMID )
